5'-flap endonuclease activity
Gallus gallus, Gene Ontology annotations

Catalysis of the cleavage of a 5' flap structure in DNA, but not other DNA structures; processes the 5' ends of Okazaki fragments in lagging strand DNA synthesis.

Identifier: GO:0017108
Synonyms: 5' flap endonuclease activity
Parent terms: is a DNA endonuclease activity, producing 5'-phosphomonoesters; is a flap endonuclease activity
Aspect: molecular function
Evidence codes: IBA biological aspect of ancestor; IEA electronic annotation; ISS sequence or structural similarity

Genes annotated directly (7):
- DNA2 (DNA replication helicase/nuclease 2): enables, IBA; IEA; ISS
- EXO1 (exonuclease 1): enables, IBA
- FAN1 (FANCD2/FANCI-associated nuclease 1): enables, IBA; IEA
- FEN1 (flap structure-specific endonuclease 1): enables, IBA; IEA
- GEN1 (GEN1, Holliday junction 5' flap endonuclease): enables, IBA; IEA
- LOC424727 (structure-specific endonuclease subunit SLX1-like): enables, IEA; IBA
- MGME1 (mitochondrial genome maintenance exonuclease 1): enables, IBA
